Disease: epidermolytic palmoplantar keratoderma 1
Species: Rattus norvegicus
Database: Alliance of Genome Resources disease annotations
Description: An epidermolytic palmoplantar keratoderma that has material basis in heterozygous mutation in the KRT9 gene on chromosome 17q12.2.
Identifier: DOID:0070552
Synonyms: epidermolytic palmoplantar keratoderma, Vorner type; Epidermolytic Palmoplantar Keratoderma, with Knuckle Pads; EPPK1; KRT9-RELATED DISORDER; palmoplantar keratoderma, Vorner type
Parent terms: is a autosomal dominant disease; is a epidermolytic palmoplantar keratoderma
Evidence codes: IEA electronic annotation

Associated genes (1):
- Krt9 (keratin 9): implicated via orthology, IEA based on KRT9 (Hsa)
